Gene set: deletions in the AMER1 gene destabilize the destruction complex
Species: Homo sapiens
Database: Harmonizome dataset Reactome Pathways
Link: http://www.reactome.org/PathwayBrowser/#/R-HSA-5467343
Set type: pathway
Association: protein-pathway associations from curated pathways
Measurement: association by literature curation

Genes (82):
- HDAC1 (histone deacetylase 1)
- CUL1 (cullin 1)
- RBX1 (ring-box 1)
- PSMD6 (proteasome 26S subunit, non-ATPase 6)
- PSMB2 (proteasome 20S subunit beta 2)
- PSMA8 (proteasome 20S subunit alpha 8)
- PSMB3 (proteasome 20S subunit beta 3)
- PPP2R5D (protein phosphatase 2 regulatory subunit B'delta)
- PSMF1 (proteasome inhibitor subunit 1)
- TCF7L2 (transcription factor 7 like 2)
- PSMC6 (proteasome 26S subunit, ATPase 6)
- PSMB1 (proteasome 20S subunit beta 1)
- PSMD11 (proteasome 26S subunit, non-ATPase 11)
- PSMC4 (proteasome 26S subunit, ATPase 4)
- PSMC5 (proteasome 26S subunit, ATPase 5)
- GSK3B (glycogen synthase kinase 3 beta)
- PSMA7 (proteasome 20S subunit alpha 7)
- PSMB10 (proteasome 20S subunit beta 10)
- SKP1 (S-phase kinase associated protein 1)
- BTRC (beta-transducin repeat containing E3 ubiquitin protein ligase)
- LEF1 (lymphoid enhancer binding factor 1)
- PSMB9 (proteasome 20S subunit beta 9)
- PPP2CB (protein phosphatase 2 catalytic subunit beta)
- PSMD10 (proteasome 26S subunit, non-ATPase 10)
- APC (APC regulator of Wnt signaling pathway)
- PSMB6 (proteasome 20S subunit beta 6)
- PSMD12 (proteasome 26S subunit, non-ATPase 12)
- PSME4 (proteasome activator subunit 4)
- TLE1 (TLE family member 1, transcriptional corepressor)
- PPP2R1A (protein phosphatase 2 scaffold subunit Aalpha)
- PSMA5 (proteasome 20S subunit alpha 5)
- TCF7L1 (transcription factor 7 like 1)
- PSMA6 (proteasome 20S subunit alpha 6)
- PPP2R5A (protein phosphatase 2 regulatory subunit B'alpha)
- PPP2R5C (protein phosphatase 2 regulatory subunit B'gamma)
- UBA52 (ubiquitin A-52 residue ribosomal protein fusion product 1)
- PSME3 (proteasome activator subunit 3)
- PSMD5 (proteasome 26S subunit, non-ATPase 5)
- PSMC1 (proteasome 26S subunit, ATPase 1)
- PSMD14 (proteasome 26S subunit, non-ATPase 14)
- PSMB5 (proteasome 20S subunit beta 5)
- TLE4 (TLE family member 4, transcriptional corepressor)
- FRAT1 (FRAT regulator of Wnt signaling pathway 1)
- PSME2 (proteasome activator subunit 2)
- PSMD1 (proteasome 26S subunit, non-ATPase 1)
- PSMC2 (proteasome 26S subunit, ATPase 2)
- PSMB11 (proteasome subunit beta 11)
- TCF7 (transcription factor 7)
- PSMA4 (proteasome 20S subunit alpha 4)
- PPP2CA (protein phosphatase 2 catalytic subunit alpha)
- PSMD3 (proteasome 26S subunit, non-ATPase 3)
- PSMD2 (proteasome 26S subunit ubiquitin receptor, non-ATPase 2)
- PPP2R5E (protein phosphatase 2 regulatory subunit B'epsilon)
- PSMA3 (proteasome 20S subunit alpha 3)
- CTBP1 (C-terminal binding protein 1)
- TLE5 (TLE family member 5, transcriptional modulator)
- PSMB8 (proteasome 20S subunit beta 8)
- PSMA2 (proteasome 20S subunit alpha 2)
- PSMD13 (proteasome 26S subunit, non-ATPase 13)
- CSNK1A1 (casein kinase 1 alpha 1)
- PPP2R1B (protein phosphatase 2 scaffold subunit Abeta)
- FRAT2 (FRAT regulator of Wnt signaling pathway 2)
- PSMD7 (proteasome 26S subunit, non-ATPase 7)
- PSMD4 (proteasome 26S subunit ubiquitin receptor, non-ATPase 4)
- PSMD8 (proteasome 26S subunit, non-ATPase 8)
- PSME1 (proteasome activator subunit 1)
- TLE2 (TLE family member 2, transcriptional corepressor)
- TLE3 (TLE family member 3, transcriptional corepressor)
- AXIN1 (axin 1)
- PSMB4 (proteasome 20S subunit beta 4)
- AXIN2 (axin 2)
- PSMC3 (proteasome 26S subunit, ATPase 3)
- CTNNB1 (catenin beta 1)
- AMER1 (APC membrane recruitment protein 1)
- UBB (ubiquitin B)
- PPP2R5B (protein phosphatase 2 regulatory subunit B'beta)
- PSMA1 (proteasome 20S subunit alpha 1)
- CTBP2 (C-terminal binding protein 2)
- RPS27A (ribosomal protein S27a)
- PSMD9 (proteasome 26S subunit, non-ATPase 9)
- UBC (ubiquitin C)
- PSMB7 (proteasome 20S subunit beta 7)
